HMGB3
Homo sapiens, miEAA, miRTarBase mature

microRNAs (30):
- hsa-miR-759
- hsa-miR-335-5p
- hsa-miR-5586-3p
- hsa-miR-21-5p
- hsa-miR-27b-3p
- hsa-miR-3150b-3p
- hsa-miR-526b-3p
- hsa-miR-519b-3p
- hsa-miR-6858-5p
- hsa-miR-20b-5p
- hsa-miR-124-3p
- hsa-miR-3120-3p
- hsa-miR-93-5p
- hsa-miR-20a-5p
- hsa-miR-4784
- hsa-miR-17-5p
- hsa-miR-519a-3p
- hsa-miR-520g-3p
- hsa-miR-545-3p
- hsa-miR-205-5p
- hsa-miR-519d-3p
- hsa-miR-520h
- hsa-miR-148b-3p
- hsa-miR-513b-5p
- hsa-miR-106a-5p
- hsa-miR-519c-3p
- hsa-miR-877-5p
- hsa-miR-4689
- hsa-miR-106b-5p
- hsa-miR-4797-5p
